Relations of Saccharomyces cerevisiae ALG11 in curated interaction databases, through Pathway Commons

ALG11 interacts with ALG1 (IntAct/BioGRID) [PMID 15044395]; ALG2 (IntAct) [PMID 15044395]; ANT1 (BioGRID) [PMID 16093310]; CCR4 (BioGRID) [PMID 29158339]; SSA1 (IntAct) [PMID 19536198]; SSA2 (IntAct) [PMID 19536198].